organelle transport along microtubule (GO:0072384)
Drosophila melanogaster, FlyEnrichr library GO Biological Process 2018

Set type: genes annotated to a Gene Ontology biological process

Genes (13):
didum, dop, gammaCOP, halo, jar, klar, Lis-1, Lsd-2, milt, Miro, nudE, Pink1, unc-104
